pharyngeal arch 2 skeleton
Danio rerio, ZFIN single-gene phenotypes, by affected structure or process

Identifier: ZFA:0001276
Synonyms: hyoid bars
Parent terms: is a anatomical entity; is a anatomical cluster; part of splanchnocranium; part of pharyngeal arch 2
Child terms with annotated genes: dorsal hyoid arch (130); ventral hyoid arch (332)
Aspect: zebrafish anatomy
Further genes annotated only to more specific terms: 326

Genes whose perturbation gives this phenotype (71):
- unm_tg212: (morphology) unm_tg212<tg212/tg212> ZDB-PUB-970210-30; (quality) unm_tg212<tg212> ZDB-PUB-060503-2
- unm_tft131: (aplastic) unm_tft131<tft131/tft131> (AB) ZDB-PUB-110119-23; (hypoplastic) unm_tft131<tft131/tft131> (AB) ZDB-PUB-110119-23
- unm_tn20c: (decreased size) unm_tn20c<tn20c/tn20c> ZDB-PUB-970210-29
- fac: (decreased size) fac<tj13/tj13> ZDB-PUB-970210-29
- sox32 (SRY-box transcription factor 32): (apoptotic) sox32<ta56/ta56>; y1Tg ZDB-PUB-120106-5
- unm_tw4: (decreased size) unm_tw4<tw4/tw4> ZDB-PUB-970210-29
- dul: (quality) dul<tu45/tu45> ZDB-PUB-060503-2; (decreased size) dul<tu45/tu45> ZDB-PUB-970210-29; (quality) dul<th34> ZDB-PUB-060503-2; 1 more
- unm_tx238f: (decreased size) unm_tx238f<tx238f/tx238f> ZDB-PUB-970210-29
- hen: (quality) hen<tq251f/tq251f> ZDB-PUB-060503-2; (morphology) hen<tq251f/tq251f> ZDB-PUB-970210-21
- shoc2 (SHOC2 leucine rich repeat scaffold protein): (decreased length) shoc2<uky101/uky101> ZDB-PUB-181018-7
- ham: (quality) ham<te296c/te296c> ZDB-PUB-060503-2
- unm_to273c: (drooping) unm_to273c<to273c/to273c> ZDB-PUB-970210-29; (quality) unm_to273c<to273c> ZDB-PUB-060503-2; (decreased size) unm_to273c<to273c/to273c> ZDB-PUB-970210-29
- unm_tt227c: (decreased size) unm_tt227c<tt227c/tt227c> ZDB-PUB-970210-29
- fgfrl1a (fibroblast growth factor receptor like 1a): (shape) WT + MO1-fgfrl1a ZDB-PUB-061020-7
- itga5 (integrin subunit alpha 5): (quality) itga5<b926/b926> (AB) ZDB-PUB-060503-2
- vdra (vitamin D receptor a): (hypoplastic) vdr<tft100/tft100> (AB) ZDB-PUB-110119-23
- unm_tm9d: (quality) unm_tm9d<tm9d> ZDB-PUB-060503-2; (decreased size) unm_tm9d<tm9d/tm9d> ZDB-PUB-970210-29
- acvr2aa (activin A receptor type 2Aa): (decreased length) WT + MO1-acvr2aa ZDB-PUB-050701-3; (disorganized) WT + MO1-acvr2aa ZDB-PUB-050701-3
- unm_tm42d: (decreased size) unm_tm42d<tm42d/tm42d> ZDB-PUB-970210-29
- unm_tq235b: (decreased size) unm_tq235b<tq235b/tq235b> ZDB-PUB-970210-29
- unm_tc294a: (decreased size) unm_tc294a<tc294a/tc294a> ZDB-PUB-970210-29
- unm_tn14: (decreased size) unm_tn14<tn14/tn14> ZDB-PUB-970210-29
- unm_ty7c: (decreased size) unm_ty7c<ty7c/ty7c> ZDB-PUB-970210-29
- slc35b2 (solute carrier family 35 member B2): (decreased size) slc35b2<to216z/to216z> ZDB-PUB-970210-29; (increased thickness) slc35b2<to216z/to216z> ZDB-PUB-970210-29; (decreased length) slc35b2<to216z/to216z> ZDB-PUB-970210-29
- unm_tm88e: (decreased size) unm_tm88e<tm88e/tm88e> ZDB-PUB-970210-29
- tbx1 (T-box transcription factor 1): (decreased size) AB + MO2-tbx1 ZDB-PUB-100614-24
- edn1 (endothelin 1): (decreased size) WT + MO1-edn1 ZDB-PUB-030304-18
- sbl: (decreased size) sbl<to4/to4> ZDB-PUB-970210-29
- unm_tv60c: (decreased size) unm_tv60c<tv60c/tv60c> ZDB-PUB-970210-29
- brpf1 (bromodomain and PHD finger containing, 1): (decreased length) brpf1<t25114/t25114> ZDB-PUB-080515-4; (bifurcated) brpf1<b943/b943> ZDB-PUB-080515-4; (increased width) brpf1<b943/b943> ZDB-PUB-080515-4; 9 more
- unm_tg279: (decreased size) unm_tg279<tg279/tg279> ZDB-PUB-970210-29
- unm_tl17a: (decreased size) unm_tl17a<tl17a/tl17a> ZDB-PUB-970210-29
- rerea (arginine-glutamic acid dipeptide (RE) repeats a): (decreased size) rerea<tw220c/tw220c> ZDB-PUB-970210-29; (inverted) rerea<tb210/tb210> ZDB-PUB-070629-17; (decreased size) rerea<tb210/tb210> ZDB-PUB-970210-29
- foxd3 (forkhead box D3): (malformed) WT + MO2-foxd3 + MO3-foxd3 ZDB-PUB-061020-11; (morphology) foxd3<m188/m188> ZDB-PUB-111019-4; (decreased size) foxd3<m188/m188> ZDB-PUB-111019-4; 1 more
- unm_tg18: (quality) unm_tg18<tg18> ZDB-PUB-060503-2
- knz: (decreased size) knz<tft78/tft78> (AB) ZDB-PUB-110119-23
- pold1 (polymerase (DNA directed), delta 1, catalytic subunit): (decreased size) pold1<tu255e/tu255e> ZDB-PUB-970210-29; (decreased size) pold1<ta53c/ta53c> ZDB-PUB-970210-29; (decreased size) pold1<tf21c/tf21c> ZDB-PUB-970210-29; 2 more
- unm_tq221a: (quality) unm_tq221a<tq221a> ZDB-PUB-060503-2
- ser: (decreased size) ser<tk18/tk18> ZDB-PUB-970210-29
- unm_tt279c: (decreased size) unm_tt279c<tt279c> ZDB-PUB-060503-2
- unm_tm102e: (decreased size) unm_tm102e<tm102e/tm102e> ZDB-PUB-970210-29
- disp1 (dispatched RND transporter family member 1): (hypoplastic) disp1<tm15a/tm15a> ZDB-PUB-091215-20; (joint malformed) disp1<tm15a/tm15a> ZDB-PUB-091215-20
- unm_ty5: (decreased size) unm_ty5<ty5/ty5> ZDB-PUB-970210-29; (quality) unm_ty5<ty5> ZDB-PUB-060503-2
- irx7 (iroquois homeobox 7): (joint increased amount) irx7<el538/el538> ZDB-PUB-151112-6; (embryonic skeletal joint development decreased process quality) irx7<el538/el538> ZDB-PUB-151112-6
- pio: (decreased size) pio<tc276c/tc276c> ZDB-PUB-970210-29; (decreased size) pio<tk17/tk17> ZDB-PUB-970210-29; (decreased size) pio<tb202/tb202> ZDB-PUB-970210-29; 2 more
- unm_tg239a: (decreased size) unm_tg239a<tg239a/tg239a> ZDB-PUB-970210-29
- unm_ty103a: (decreased size) unm_ty103a<ty103a/ty103a> ZDB-PUB-970210-29
- unm_th9: (decreased size) unm_th9<th9/th9> ZDB-PUB-970210-29
- ger: (decreased size) ger<tc11c/tc11c> ZDB-PUB-970210-29; (necrotic) ger<tc11c/tc11c> ZDB-PUB-970210-29
- kat6a (lysine acetyltransferase 6A): (aplastic) WT + MO3-kat6a ZDB-PUB-060616-39
- aoi: (quality) aoi<tr222d/tr222d> ZDB-PUB-060503-2
- tfap2a (transcription factor AP-2 alpha): (decreased size) tfap2a<ts213/ts213> ZDB-PUB-970210-29; (decreased size) tfap2a<m610/m610> ZDB-PUB-111019-4; (morphology) tfap2a<m610/m610> ZDB-PUB-111019-4; 1 more
- unm_tj229g: (decreased size) unm_tj229g<tj229g/tj229g> ZDB-PUB-970210-29
- unm_tp46: (decreased size) unm_tp46<tp46/tp46> ZDB-PUB-970210-29
- mef2ca (myocyte enhancer factor 2ca): (quality) mef2ca<tn213/tn213> ZDB-PUB-060503-2
- fgfrl1b (fibroblast growth factor receptor like 1b): (decreased size) WT + MO2-fgfrl1b ZDB-PUB-061020-7
- plcb3 (phospholipase C, beta 3 (phosphatidylinositol-specific)): (decreased size) plcb3<tg203e/tg203e> ZDB-PUB-970210-30
- pitx2 (paired-like homeodomain 2): (mislocalised ventrally) WT + MO4-pitx2 ZDB-PUB-120207-8
- unm_tm83c: (decreased size) unm_tm83c<tm83c/tm83c> ZDB-PUB-970210-29
- unm_ty17b: (quality) unm_ty17b<ty17b> ZDB-PUB-060503-2; (decreased size) unm_ty17b<ty17b/ty17b> ZDB-PUB-970210-29
- unm_tp230: (decreased size) unm_tp230<tp230/tp230> ZDB-PUB-970210-29
- unm_td207: (morphology) unm_td207<td207/td207> ZDB-PUB-970210-30; (quality) unm_td207<td207> ZDB-PUB-060503-2
- ext2 (exostosin glycosyltransferase 2): (decreased size) ext2<tw25e/tw25e> ZDB-PUB-970210-36; (decreased length) ext2<tf205/tf205> ZDB-PUB-970210-29; (increased thickness) ext2<tf205/tf205> ZDB-PUB-970210-29; 13 more
- unm_ta42: (decreased size) unm_ta42<ta42/ta42> ZDB-PUB-970210-29
- foxi1 (forkhead box i1): (quality) foxi1<hi1321Tg> ZDB-PUB-060503-2; (malformed) foxi1<m809/m809> ZDB-PUB-990416-2; (decreased size) foxi1<m809/m809> ZDB-PUB-990416-2
- extl3 (exostosin like glycosyltransferase 3): (quality) extl3<tm70g/tm70g> ZDB-PUB-060503-2; (increased thickness) extl3<te242/te242> ZDB-PUB-970210-29; (decreased length) extl3<tp67z/tp67z> ZDB-PUB-970210-29; 30 more
- unm_ta85d: (decreased size) unm_ta85d<ta85d/ta85d> ZDB-PUB-970210-29
- unm_tm46b: (decreased size) unm_tm46b<tm46b/tm46b> ZDB-PUB-970210-29
- dnmt1 (DNA methyltransferase 1): (aplastic) WT + MO4-dnmt1 ZDB-PUB-061222-14
- unm_ty224: (decreased size) unm_ty224<ty224/ty224> ZDB-PUB-970210-29
- puz: (decreased size) puz<tp49c/tp49c> ZDB-PUB-970210-29
